Factor: pho (pleiohomeotic) (part 3 of 3)
Species: Drosophila melanogaster
Database: GTRD 18.06
Method: at least one ChIP-seq meta-cluster of the factor in the promoter, -1000 to +100 bp from the transcription start site

Bound genes, continued:
lncRNA:CR46242, lncRNA:CR46257, lncRNA:CR46258, lncRNA:CR46326, lncRNA:CR46336, lncRNA:CR46337, lncRNA:CR46499, lncRNA:CRG, lncRNA:flam, lncRNA:iab4, lncRNA:iab8, lncRNA:let7C, lncRNA:mimi, lncRNA:noe, lncRNA:roX2, lncRNA:sphinx, lncRNA:TS3, lncRNA:TS9, lncRNA:Yu, Lnk, Lnpk, lobo, loco, loh, loj,
lola, lolal, loqs, lost, lov, Loxl1, LPCAT, Lpin, LpR1, LpR2, Lpt, lqf, lqfR, Lrch, LRR, Lrr47, Lrrk, Lrt, LSm1, Lsm11, Lsm12a, LSm7, Lst8, ltl, Ltn1,
LTV1, luna, lute, lva, lwr, LysB, LysC, LysS, LysX, lz, m-cup, M1BP, M6, M7BP, mab-21, mAChR-A, mAcon2, Mad, Mad1, mad2, Madm, maf-S, Magi, mago, MagR,
magu, mah, mahe, mahj, mal, Mal-A1, Mal-A6, mam, mamo, MAN1, Manf, Map205, Map60, MAPk-Ak2, Mapmodulin, Marcal1, Marf, mars, mask, Mat1, mats, Mau2, mav, Max, mbc,
MBD-like, MBD-R2, mbf1, mbl, Mbs, mbt, Mcad, Mccc1, Mcm10, Mcm2, Mcm6, Mco1, Mco3, MCPH1, Mcr, Mctp, MCTS1, MCU, Mdh1, Mdh2, mdlc, Mdr49, Mdr65, mdu, mdy,
me31B, Med, MED1, MED10, MED14, MED16, MED17, MED19, MED20, MED21, MED22, MED25, MED26, MED27, MED28, MED30, MED4, MED6, MED7, MED8, MED9, meep, Mef2, mEFTs, mEFTu1,
Megf8, mei-218, mei-38, mei-41, mei-9, mei-P22, mei-P26, mei-S332, mei-W68, Meics, Mekk1, melt, Meltrin, Membrin, Men, Men-b, MEP-1, Mes2, mesh, Mesh1, MESK2, meso18E, MESR4, MESR6, Met,
metro, MetRS-m, Mettl2, Mettl3, Mettl5, mew, mey, Mfap1, Mfe2, mfr, mfrn, MFS10, MFS17, MFS18, MFS3, MFS9, Mgat1, Mgat2, Mgat3, mge, mgl, Mgstl, Mgtor, mh, Mhc,
Mhcl, mi, Mi-2, mia, mib1, mib2, Mic26-27, Mical, MICAL-like, mid, Mid1, mIF2, Miga, milt, mim, mino, mio, Miox, Mip, mip120, mip130, miple2, Mipp1, mir-1007, mir-1008,
mir-1010, mir-1013, mir-1015, mir-11, mir-11182, mir-13b-2, mir-14, mir-190, mir-2489, mir-2493, mir-2495, mir-2496, mir-2499, mir-2500, mir-2501, mir-275, mir-276a, mir-278, mir-279, mir-283, mir-303, mir-305, mir-306, mir-308, mir-314,
mir-315, mir-34, mir-3642, mir-3643, mir-4911, mir-4940, mir-4941, mir-4946, mir-4948, mir-4949, mir-4950, mir-4952, mir-4953, mir-4954, mir-4955, mir-4956, mir-4957, mir-4958, mir-4959, mir-4960, mir-4963, mir-4965, mir-4968, mir-4970, mir-4973,
mir-4975, mir-4976, mir-4977, mir-4978, mir-4980, mir-4981, mir-4983, mir-4985, mir-4986, mir-4987, mir-7, mir-79, mir-8, mir-87, mir-932, mir-9371, mir-9373, mir-9374, mir-9376, mir-9379, mir-9381, mir-9383, mir-9385, mir-954, mir-957,
mir-967, mir-969, mir-970, mir-972, mir-982, mir-987, mir-993, mir-994, mir-995, mir-998, mir-9c, mir-ban, mir-iab-8, Miro, mirr, Mitofilin, mkg-p, Mkk4, Mkp, MKP-4, Mkp3, Mks1, mld, mldr, mle,
Mlf, Mlp60A, mlt, MME1, mms4, mmy, mnb, mnd, Mnn1, Mnr, Mo25, Mob2, Mob4, Moca-cyp, Mocs2A, Mocs2B, mod, mod(mdg4), modSP, Moe, Mondo, moody, mop, mor, Mov10,
Mp, MP1, Mpc1, Mpcp2, Mpp6, Mppe, Mps1, mr, mRF1, MRG15, MrgBP, mri, mrj, Mrm2, mrn, MRP, mRpL1, mRpL10, mRpL11, mRpL13, mRpL14, mRpL16, mRpL17, mRpL18, mRpL2,
mRpL21, mRpL22, mRpL23, mRpL24, mRpL28, mRpL3, mRpL30, mRpL32, mRpL34, mRpL35, mRpL37, mRpL38, mRpL4, mRpL41, mRpL42, mRpL43, mRpL44, mRpL45, mRpL46, mRpL47, mRpL48, mRpL50, mRpL51, mRpL52, mRpL53,
mRpL54, mRpL55, mRpL9, mRpS11, mRpS14, mRpS16, mRpS17, mRpS18B, mRpS18C, mRpS21, mRpS22, mRpS23, mRpS24, mRpS26, mRpS29, mRpS34, mRpS35, mRpS6, mRRF1, mRRF2, Mrtf, mrva, ms(3)K81, msb1l, msd1,
msd5, Msh6, msi, msk, msl-1, msl-2, msl-3, msn, Msp300, msps, Msr-110, MsR1, MsR2, Mst27D, Mst36Fa, Mst57Db, Mst84Da, Mst84Db, Mst84Dc, Mst84Dd, Mst85C, Mst89B, Mst98Cb, mt:CoIII, mt:Cyt-b,
mt:ND3, mt:ND4, mt:ND4L, mt:ND5, mt:ND6, mt:tRNA:Ala-TGC, mt:tRNA:Arg-TCG, mt:tRNA:Cys-GCA, mt:tRNA:Glu-TTC, mt:tRNA:Gly-TCC, mt:tRNA:His-GTG, mt:tRNA:N, mt:tRNA:Pro-TGG, mt:tRNA:Ser-GCT, mt:tRNA:Ser-TGA, mt:tRNA:Thr-TGT, mt:tRNA:Tyr-GTA, MTA1-like, Mtap, Mtch, mtd, MTF-1, mtgo, mth, Mthfs,
mthl1, mthl10, mthl14, mthl2, mthl3, mthl5, mthl7, mthl9, Mtkl, Mtl, mtm, Mtmr6, MtnA, MtnD, Mtp, Mtpalpha, Mtpbeta, Mtr4, mts, mtsh, mtSSB, mtt, mTTF, mtTFB2, mu2,
mub, muc, Muc12Ea, Muc18B, Muc30E, Muc68D, Muc91C, mud, Mul1, Mur11Da, Mur2B, Mur89F, mura, mus201, mus301, mus304, mus312, mus81, mute, Muted, Mvb12, Mvd, Mvk, Mvl, mwh,
mxc, mxt, Mybbp1A, myd, Myd88, myo, Myo10A, Myo31DF, Myo61F, MYPT-75D, mys, Myt1, N, Naa15-16, Naa20A, Naa30A, Naa30B, Naa35, Naa40, Naa80, Naam, nab, Nab2, Nacalpha, Nach,
nAChRalpha1, nAChRalpha4, nAChRbeta3, NaCP60E, Nadk1a, Nadk1b, Nadk2, Naglu, nahoda, Nak, nanos, NANS, Nap1, NaPi-III, NaPi-T, Naprt, Nasp, NAT1, Naus, Naxd, Naxe, NC2alpha, NC2beta, Nca, Ncc69,
ncd, Nckx30C, nclb, Ncoa6, Nct, ND-13B, ND-15, ND-18, ND-20, ND-23, ND-30, ND-42, ND-49, ND-49L, ND-51, ND-AGGG, ND-ASHI, ND-B12, ND-B14, ND-B14.5A, ND-B14.5AL, ND-B14.5B, ND-B14.7, ND-B17, ND-B18,
ND-B22, ND-B8, ND-MLRQ, ND-MNLL, ND-PDSW, ND-SGDH, Ndae1, Ndc80, Ndf, Ndfip, NdufA3, Neb-cGP, nebu, Nedd4, Nedd8, nej, Nelf-A, Nelf-E, nemy, neo, Nep1, Nep4, Nepl16, Nepl17, Nepl20,
Nepl3, Nepl5, Nepl8, nerfin-2, nero, NetA, NetB, Neto, neur, Neurl4, Nf-YA, Nf-YB, Nf1, NFAT, ng1, ng4, Nhe3, NHP2, nht, NijA, NimB5, Nin, ninaA, ninaC, ninaG,
NiPp1, Nipped-A, Nipped-B, Nipsnap, nito, NK7.1, NKAIN, NKCC, nkd, NLaz, Nle, Nlg2, Nlg3, Nlp, nmd, Nmdar1, Nmdar2, Nmdmc, Nmnat, nmo, Nmt, Nna1, Nnf1a, Nnk, noc,
nocte, nod, nol, nom, nompA, Non1, nonA, nonA-l, Nop10, Nop17l, nop5, Nop56, Nop60B, nopo, Nopp140, nord, Nost, Not1, Not11, Not3, Notum, Nox, Np, NP15.6, Npc1a,
Npc2a, Npc2b, Npc2e, Npc2f, Npc2g, NPFR, Nph, Npl4, Nprl3, Nrg, Nrt, nrv1, nrv2, nrv3, Nrx-1, Nrx-IV, Ns1, Ns2, Ns3, Ns4, NSD, Nsf2, nsl1, nSMase, nst,
Nsun2, Nt5a, Nt5c, Ntan1, ntc, Ntf-2r, NTPase, NtR, Nuak, nub, Nubp2, NUCB1, nudC, nudE, nuf, Nuf2, Nufip, Nulp1, numb, Nup133, Nup153, Nup154, Nup160, Nup188, Nup205,
Nup214, Nup358, Nup37, Nup44A, Nup50, Nup58, Nup75, Nup93-1, Nup98-96, Nurf-38, nvy, nw, nxf2, Nxf3, nxf4, Nxt1, O-fut2, oaf, Oatp30B, Oatp74D, Obp19b, Obp19c, Obp19d, Obp51a, Obp56f,
Obp56i, Obp59a, Obp69a, Obp83ef, Obp83g, Obp84a, Obp99d, Obsc, obst-A, obst-B, obst-I, oc, Ocho, ocm, Ocrl, Oct-TyrR, Octalpha2R, Octbeta1R, Octbeta2R, Oda, ODA-Dnal1, odd, Odj, OdsH, Oga,
Ogdh, Ogg1, ogre, okr, omd, ome, opa, Opbp, opm, Optix, Or22c, Or43a, Or43b, Or56a, Or74a, Or7a, Or85f, Or9a, Orai, orb, orb2, Orc2, Orc3, Orc4, Orc5,
Orc6, Orco, Orcokinin, Orct2, org-1, ORMDL, Orp8, Os-C, osa, Osbp, Oscillin, Oseg1, Oseg2, Oseg5, osi, Osi17, Osi2, Osi4, Osi7, Osi8, Osi9, osp, Ost48, OstDelta, otk2,
otp, out, ova, ox, oxt, oys, p-cup, p130CAS, p23, p24-1, p38a, p38b, p47, P58IPK, P5cr, P5cr-2, pAbp, Pabp2, pad, Paip2, Pak, Pak3, Pal1, Pal2, pall,
pan, PAN2, PAN3, Panx, papi, PAPLA1, Papss, Papst2, par-1, par-6, para, park, parvin, pasha, pasi1, pasi2, Pask, Past1, Pat1, path, Patj, Patr-1, Patronin, Patsas, pav,
Pax, pb, Pbgs, pbl, Pbp45, Pbp49, Pbp95, Pc, PCB, Pcd, Pcf11, PCID2, Pcif1, Pcl, pcm, Pcmt, PCNA2, pcs, pcx, Pcyt1, Pcyt2, PDCD-5, Pde11, Pde1c, Pde8,
Pde9, Pdf, Pdfr, pdgy, Pdhb, Pdk, Pdk1, pdm2, pdm3, Pdp1, Pdrg1, pds5, Pdss2, PDZ-GEF, pea, peb, Pect, Pef, PEK, pelo, pen-2, peng, Pep, Pepck2, pes,
Pex1, Pex10, Pex11ab, Pex11c, Pex12, Pex14, Pex16, Pex19, Pex3, Pex6, Pex7, Pez, Pfdn1, Pfdn5, Pfdn6, Pgam5, Pgant1, Pgant2, Pgant5, Pgant6, Pgant7, Pgant9, PGAP2, PGAP3, Pgi,
Pgk, Pglym78, Pgm1, PGRP-LB, PGRP-LD, PGRP-SC2, ph-d, ph-p, PH4alphaPV, PH4alphaSG2, Phae2, Phb1, Phb2, pHCl-1, PheRS-m, Phf5a, Phf7, Phk-3, PhKgamma, Phm, phr6-4, Phs, phtf, phu, phyl,
PI31, Pi3K21B, Pi3K68D, Pi3K92E, Pi4KIIalpha, Pi4KIIIalpha, pic, PICK1, pico, Piezo, Pif1, Pif1A, Pif1B, PIG-B, PIG-G, PIG-H, PIG-K, PIG-L, PIG-M, PIG-N, PIG-P, PIG-Q, PIG-U, PIG-V, PIG-Wa,
PIG-Wb, PIG-X, pigeon, pigs, Pih1D1, Pink1, Pino, pins, pinta, pio, pippin, Pis, Pisd, pit, Pits, Pitslre, pix, pk, PK2-R2, Pka-C1, Pka-C3, Pka-R1, Pka-R2, pkaap, Pkc98E,
PKD, Pkn, Plc21C, Pld3, Pldn, ple, PlexA, PlexB, pll, Plod, Plp, plu, plum, plx, PMCA, Pmi, Pms2, Pmvk, Pngl, PNPase, pnr, pns, pnt, PNUTS, pod1,
poe, Pof, PolA1, PolA2, PolD1, PolE4, PolG1, PolG2, PolI, polo, PolQ, Polr1A, Polr1B, Polr1D, Polr1E, Polr1F, Polr2A, Polr2B, Polr2C, Polr2E, Polr2F, Polr2G, Polr2H, Polr2I, Polr2J,
Polr2L, Polr3A, Polr3D, Polr3E, Polr3F, Polr3G, Polr3H, Polr3I, PolrMT, PolZ1, PolZ2, Pomp, pon, pont, Pop2, Pop4, Pop5, por, porin, Porin2, POSH, Poxm, Poxn, Pp1-87B, Pp1alpha-96A,
Pp2B-14D, Pp2C1, Pp4-19C, ppan, Ppat-Dpck, Ppcdc, Ppi1, ppk14, ppk15, ppk19, ppk25, ppk26, ppk29, ppk3, ppk7, ppk9, ppl, Ppox, PPP4R2r, pps, Ppt2, PpV, PpY-55A, PQBP1, pr,
prage, Prat, prd, prd1, pre-mod(mdg4)-AA, pre-mod(mdg4)-AB, pre-mod(mdg4)-AD, pre-mod(mdg4)-AE, pre-mod(mdg4)-B, pre-mod(mdg4)-C, pre-mod(mdg4)-E, pre-mod(mdg4)-G, pre-mod(mdg4)-H, pre-mod(mdg4)-I, pre-mod(mdg4)-J, pre-mod(mdg4)-K, pre-mod(mdg4)-L, pre-mod(mdg4)-N, pre-mod(mdg4)-O, pre-mod(mdg4)-P, pre-mod(mdg4)-T, pre-mod(mdg4)-U, pre-mod(mdg4)-V, pre-mod(mdg4)-W, pre-mod(mdg4)-X,
pre-mod(mdg4)-Y, pre-mod(mdg4)-Z, prel, Prestin, prg, primo-1, PRL-1, Prm, Proc-R, prod, promL, ProRS-m, pros, Prosalpha3, Prosalpha4T1, Prosalpha5, Prosalpha6, Prosalpha7, Prosap, Prosbeta1, Prosbeta2R2, Prosbeta3, Prosbeta4, Prosbeta4R2, Prosbeta5,
Prosbeta5R1, Prosbeta6, Prosbeta7, Prp18, Prp3, Prp39, Prp6, Prp8, Prps, prt, Prtl99C, prtp, Prx2, Prx3, Prx6a, Psa, Psc, psd, Psf1, Psf2, Psf3, psh, Psi, PSMG1, Psn,
psq, pst, Pstk, ptc, Ptip, PTP-ER, Ptp10D, Ptp36E, Ptp52F, Ptp61F, Ptp69D, Ptp99A, Ptpa, Ptpmeg, Ptpmeg2, PTPMT1, Ptx1, Pu, puc, pug, pum, puml, Pura, Pus1, Pus7,
put, Pvr, pwn, px, Pxt, pyd, PyK, Pym, pyr, Pyroxd1, pyx, pzg, QIL1, qjt, qkr54B, qkr58E-1, qkr58E-2, qkr58E-3, qsm, qtc, qua, r-cup, r-l, r2d2, Rab1,
Rab11, Rab14, Rab18, Rab2, Rab21, Rab23, Rab26, Rab3, Rab3-GEF, Rab30, Rab32, Rab35, Rab3GAP1, Rab40, Rab5, Rab6, Rab7, Rab8, Rab9, Rabex-5, RabGGTa, RabGGTb, RabX1, RabX4, RabX5,
RabX6, Rac1, Rac2, Rack1, Rad1, Rad23, rad50, Rad60, Rae1, RagA-B, RagC-D, Rala, RalGPS, Ran, Ranbp21, RanBP3, RanBPM, RanGAP, Rap1, RapGAP1, ras, Ras64B, raskol, rasp, Rassf,
RASSF8, Rat1, rau, Ravus, raw, rb, Rb97D, Rbbp5, Rbf2, Rbfox1, Rbp1, Rbp1-like, Rbp6, Rbp9, Rbsn-5, Rca1, Rcd1, Rcd2, Rcd5, Rchy1, rdgA, rdgB, rdgBbeta, rdgC, Rdl,
rdo, rdog, rdx, reb, rec, Reck, RecQ4, RecQ5, red, ReepA, ReepB, ref(2)P, Ref1, Ref2, REG, Reg-5, Regnase-1, regucalcin, Rel, Remo, rempA, repo, Reps, rept, REPTOR,
REPTOR-BP, resilin, retm, retn, Rev1, RfC38, RFeSP, Rfk, Rfx, rg, Rga, Rgk1, Rgk2, Rgl, rgn, Rh3, Rh4, Rh5, Rh50, Rh6, Rh7, Rhau, rhea, Rheb, rho,
rho-7, Rho1, RhoBTB, RhoGAP100F, RhoGAP15B, RhoGAP16F, RhoGAP18B, RhoGAP19D, RhoGAP54D, RhoGAP68F, RhoGAP71E, RhoGAP92B, RhoGAP93B, RhoGDI, RhoGEF3, RhoGEF4, RhoGEF64C, RhoU, rib, Ric, RIC-3, ric8a, ric8b, Rich, rictor,
Rim, Rim2, rin, Rint1, RIOK1, RIOK2, Ripalpha, rk, Rlip, RluA-2, Rm62, Rme-8, rn, RN-tre, RNASEK, RNaseMRP:RNA, Rnb, RNF220, rngo, rnh1, rno, Rnp4F, RnpS1, RnrS, ro,
robl37BC, robl62A, robo1, robo2, robo3, Roc2, rod, Roe1, rogdi, roh, Rok, rols, Rop, roq, Ror, rost, row, Rox8, RPA1, Rpe, Rph, Rpi, rpk, RpL10, RpL10Ab,
RpL11, RpL12, RpL13, RpL13A, RpL14, RpL15, RpL17, RpL18A, RpL19, RpL21, RpL22, RpL23, RpL23A, RpL24, RpL24-like, RpL26, RpL27, RpL27A, RpL28, RpL29, RpL3, RpL30, RpL31, RpL32, RpL34a,
RpL34b, RpL35, RpL35A, RpL36, RpL36A, RpL37-1, RpL37A, RpL38, RpL4, RpL40, RpL41, RpL5, RpL6, RpL7, RpL7A, RpL8, RpL9, RpLP0, RpLP0-like, RpLP2, Rpn1, Rpn10, Rpn11, Rpn12, Rpn13,
Rpn2, Rpn6, Rpn8, Rpp14a, Rpp14b, Rpp20, Rpp21, Rpp25, Rpp30, rpr, RpS10a, RpS10b, RpS11, RpS13, RpS14a, RpS14b, RpS15, RpS15Aa, RpS16, RpS17, RpS18, RpS19a, RpS2, RpS20, RpS21,
RpS23, RpS24, RpS25, RpS26, RpS27, RpS27A, RpS28a, RpS28b, RpS29, RpS3, RpS30, RpS3A, RpS4, RpS5a, RpS5b, RpS6, RpS7, RpS8, RpS9, Rpt1, Rpt2, Rpt3, Rpt3R, Rpt4, Rpt5,
Rpt6, Rrp1, Rrp42, Rrp47, Rrp5, Rrp6, Rs1, rsh, Rsod, Rsph1, Rsph3, rswl, RtcB, Rtel1, Rtf1, RtGEF, Rtnl1, rtv, Rubicon, rudhira, rumi, rump, run, RunxA, RunxB,
rush, rut, rux, Rx, RYa-R, RYBP, RyR, S, s-cup, S-Lap2, S6k, S6kII, S6KL, SA1, Sac1, sad, Saf-B, Saf6, sage, sala, salm, salr, Sam-S, san, sand,
sano, Sans, santa-maria, Sap-r, Sap130, Sap30, Sap47, Sar1, Sara, Sarm, sas, Sas-4, Sas-6, Sas10, saturn, sau, sax, Saysd1, Sb, sba, Sbat, sbb, Sbds, Sbf, sbm,
sbr, Sc2, SC35, sca, scaf, scaf6, SCaMC, Scamp, SCAP, SCAR, scaRNA:MeU2-C41, scaRNA:MeU2-G25, scaRNA:MeU5-C46, scaRNA:MeU5-U42, scaRNA:PsiU5-44, scat, SCCRO, SCCRO3, SCCRO4, Sce, sced, scf, Scgbeta, Scgdelta, Schip1,
schlank, schuy, Scm, scny, SCOT, Scox, Scp2, scpr-C, ScpX, Scr, scra, scramb1, scramb2, scrib, scrt, Scsalpha1, ScsbetaA, ScsbetaG, scyl, sd, Sdb, Sdc, Sdhaf3, SdhB, SdhC,
sdk, Sdr, sds22, sdt, sea, Sec10, Sec13, Sec15, Sec16, Sec20, Sec23, Sec24CD, Sec3, Sec31, Sec5, Sec61alpha, Sec61beta, Sec61gamma, Sec63, Sec71, Sec8, SecCl, Secp43, SecS, sei,
Seipin, SelG, SelR, SelT, Sema1a, Sema1b, Sema2a, Sema2b, Sema5c, senju, sens, sens-2, Septin1, Septin2, Septin4, Septin5, seq, Ser, SERCA, Serinc, serp, SerRS, SerRS-m, SerT, sesB,
Sesn, Set, Set2, Set8, Setd3, Setx, SF1, SF2, Sf3a1, Sf3a2, Sf3b1, Sf3b3, Sf3b6, Sfmbt, Sfp24Bc, Sfp24F, Sfp26Ad, Sfp78E, Sfxn1-3, Sfxn2, Sgf11, Sgf29, sgg, sgl, sgll,
Sgs7, Sgt1, Sh, Sh3beta, SH3PX1, Shab, shakB, Shal, Shawn, Shc, shd, shep, shg, shi, Shmt, shn, shot, shrb, Shrm, shtd, shu, shv, SiaT, sicily, sick,
side, side-II, side-IV, side-V, side-VI, side-VIII, SIDL, Sidpn, sif, SIFa, SIFaR, sigmar, Sik2, Sik3, sim, sima, simj, Sin1, Sin3A, sina, sing, sinu, sip2, sip3, Sirt1,
Sirt2, Sirt4, Sirt6, Sirt7, Six4, siz, SK, Sk2, skd, Skel, Ski6, SKIP, Skp2, SkpA, SkpB, sktl, sky, sl, slam, slbo, Slbp, SLC22A, SLC5A11, Sld5, sle,
Slh, sli, slif, Slik, slim, SLIRP2, sll, Slmap, slmb, slmo, slo, SLO2, slou, slow, slp1, slp2, slpr, Slu7, slv, sm, smal, smash, SmB, SMC1, SMC2,
SMC5, SmD1, SmD2, SmD3, SmE, smg, Smg5, smid, smo, smp-30, Smr, Sms, SMSr, Smu1, Smurf, Smyd3, Smyd4-1, Smyd4-4, Smyd5, SmydA-3, snama, Snap29, Snapin, sncRNA:128, sncRNA:157,
sncRNA:158, sncRNA:184, sncRNA:204, sncRNA:254, sncRNA:357, sncRNA:359, sncRNA:400, sncRNA:419, sncRNA:430t, sncRNA:438, sncRNA:641, sncRNA:649, sncRNA:763, sncRNA:838, sncRNA:CR43603, sncRNA:CR43701, SNF4Agamma, sni, snk, Snm1, sno, Snoo, snoRNA:229, snoRNA:291, snoRNA:660,
snoRNA:CG16892-a, snoRNA:CG32479-a, snoRNA:CG32479-b, snoRNA:CG43051-a, snoRNA:Dek-a, snoRNA:Edc3-a, snoRNA:gcl-a, snoRNA:lola-c, snoRNA:lola-d, snoRNA:M, snoRNA:Me18S-A1061, snoRNA:Me18S-A1374, snoRNA:Me18S-A1576, snoRNA:Me18S-A425, snoRNA:Me18S-C1096, snoRNA:Me18S-C1366, snoRNA:Me18S-C1831, snoRNA:Me18S-C1968, snoRNA:Me18S-C419, snoRNA:Me18S-G1620, snoRNA:Me18S-G1952, snoRNA:Me18S-U1356a, snoRNA:Me18S-U1356b, snoRNA:Me28S-A1322, snoRNA:Me28S-A1666a,
snoRNA:Me28S-A2113, snoRNA:Me28S-A2564, snoRNA:Me28S-A2589a, snoRNA:Me28S-A2589b, snoRNA:Me28S-A2634a, snoRNA:Me28S-A2634b, snoRNA:Me28S-A2634c, snoRNA:Me28S-A3407a, snoRNA:Me28S-A771, snoRNA:Me28S-A774a, snoRNA:Me28S-A774b, snoRNA:Me28S-A982a, snoRNA:Me28S-A982b, snoRNA:Me28S-A992, snoRNA:Me28S-C3227a, snoRNA:Me28S-C3227b, snoRNA:Me28S-C3420a, snoRNA:Me28S-G2017, snoRNA:Me28S-G2173, snoRNA:Me28S-G3081a, snoRNA:Me28S-G3253, snoRNA:Me28S-G3255a, snoRNA:Me28S-G3255b, snoRNA:Me28S-G980, snoRNA:Me28S-U1848,
snoRNA:Me28S-U2134a, snoRNA:Me28S-U2134b, snoRNA:Me28S-U3344a, snoRNA:Me5.8S-G74, snoRNA:MeU6-A47, snoRNA:nop5-x16-a, snoRNA:Or-aca2, snoRNA:Or-aca3, snoRNA:Or-aca4, snoRNA:Or-aca5, snoRNA:Or-CD10, snoRNA:Or-CD11a, snoRNA:Or-CD11b, snoRNA:Or-CD11c, snoRNA:Or-CD12, snoRNA:Or-CD8, snoRNA:Pi4KIIalpha-a, snoRNA:Psi18S-1086, snoRNA:Psi18S-110, snoRNA:Psi18S-1275, snoRNA:Psi18S-1295, snoRNA:Psi18S-1377a, snoRNA:Psi18S-1377b, snoRNA:Psi18S-1377c, snoRNA:Psi18S-1377d,
snoRNA:Psi18S-1389a, snoRNA:Psi18S-1389b, snoRNA:Psi18S-176, snoRNA:Psi18S-1820, snoRNA:Psi18S-525a, snoRNA:Psi18S-525b, snoRNA:Psi18S-525k, snoRNA:Psi18S-531, snoRNA:Psi18S-640a, snoRNA:Psi18S-920, snoRNA:Psi18S-996, snoRNA:Psi28S-1175a, snoRNA:Psi28S-1180, snoRNA:Psi28S-1192a, snoRNA:Psi28S-1192b, snoRNA:Psi28S-1192c, snoRNA:Psi28S-1192d, snoRNA:Psi28S-1232, snoRNA:Psi28S-1837a, snoRNA:Psi28S-1837b, snoRNA:Psi28S-1837c, snoRNA:Psi28S-2179, snoRNA:Psi28S-2444, snoRNA:Psi28S-2562, snoRNA:Psi28S-2566,
snoRNA:Psi28S-2622, snoRNA:Psi28S-2626, snoRNA:Psi28S-2648, snoRNA:Psi28S-2876, snoRNA:Psi28S-291, snoRNA:Psi28S-2949, snoRNA:Psi28S-2996, snoRNA:Psi28S-3091a, snoRNA:Psi28S-3091b, snoRNA:Psi28S-3305a, snoRNA:Psi28S-3305c, snoRNA:Psi28S-3308, snoRNA:Psi28S-3316c, snoRNA:Psi28S-3327a, snoRNA:Psi28S-3327b, snoRNA:Psi28S-3342, snoRNA:Psi28S-3378, snoRNA:Psi28S-3385a, snoRNA:Psi28S-3385b, snoRNA:Psi28S-3405a, snoRNA:Psi28S-3405b, snoRNA:SC35-a, snoRNA:SC35-b, snoRNA:U14:30Ea, snoRNA:U3:9B,
snoRNA:U49:66Da, snoRNA:U49:66Db, Snp, Snrk, snRNA:7SKa, snRNA:U11, snRNA:U1:82Eb, snRNA:U1:95Ca, snRNA:U1:95Cc, snRNA:U4:25F, snRNA:U4:39B, snRNA:U5:23D, snRNA:U5:35D, snRNA:U6:96Aa, snRNA:U6:96Ac, snRNA:U7, snRNP-U1-70K, snRNP-U1-C, SNRPG, sns, snu, Snx16, Snx17, Snx21, Snx27,
Snx3, snz, so, sob, Sobp, Socs16D, Socs36E, Sod2, sofe, sog, sol, solo, Son, sona, Sos, sosie, soti, sotv, Sou, sowah, Sox102F, Sox14, Sox15, Sox21a, Sox21b,
SoxN, Sp1, SP1173, sp3, spag, spartin, spas, Spase22-23, Spc105R, Spc25, spd-2, spdi, SpdS, Spec2, spel1, spen, Spf45, spg, spi, spict, spin, spirit, sPLA2, Sply, Spn,
spn-A, spn-B, spn-E, Spn100A, Spn27A, Spn28Db, Spn55B, Spn75F, Spn77Ba, Spn88Ea, Spn88Eb, SPoCk, spoon, Spp, SppL, Spps, spri, Sps1, Spt, Spt-I, Spt20, Spt3, Spt5, Spt6, Spt7,
Sptr, Sptz, spz, spz4, spz6, sqd, sqh, Sqor, squ, sqz, sr, sra, Sras, Src42A, Src64B, SREBP, Srg3, srl, srp, Srp14, Srp19, Srp54, Srp54k, Srp68, Srp72,
Srpk79D, SrpRalpha, Srrm1, Srrm234, Sry-alpha, Sry-beta, Sry-delta, ss, Ssadh, Ssb-c31a, Ssdp, Sse, ssh, Ssl1, Ssl2, ssp, ssp2, ssp3, ssp6, ssp7, SsRbeta, Ssrp, Ssu72, ssx, st,
St3, St4, sta, stai, Stam, stan, stas, Stat92E, stau, stc, stck, ste24a, step, stet, stg, sti, stil, Sting, stj, stl, stmA, strat, Strip, Strn-Mlck, Stt3A,
Stt3B, STUB1, stum, sturkopf, stv, stwl, stx, sty, Su(dx), Su(fu), Su(H), su(Hw), Su(P), Su(Ste):CR42430, Su(Tpl), Su(var)2-10, Su(var)2-HP2, Su(var)205, Su(var)3-7, su(w[a]), Su(z)12, Su(z)2, subdued, sug, Sugb,
Sulf1, Sumo, superdeath, Sur, Surf6, sut1, sut4, SuUR, sv, Svil, svp, sw, swa, swaPsi, swif, Swim, Swip-1, swm, sws, Sws1, sxc, sxe2, Sxl, Sym, Syn,
Syn2, Synd, Syp, Sys1, Syt1, Syt14, Syx13, Syx16, Syx17, Syx18, Syx1A, Syx7, t, T48, Tab2, tacc, Taf10, Taf10b, Taf12, Taf13, TAF1B, TAF1C-like, Taf2, Taf4, Taf6,
Taf7, Taf8, Taf9, tai, Tailor, Tak1, Takl2, tal-1A, tal-2A, tal-3A, tal-AA, Taldo, tamo, Tango10, Tango11, Tango14, Tango2, Tango5, Tango6, Tango9, tank, tant, Tao, tap, Tap42,
tapas, Tapdelta, tara, Targ2, Targ3, tau, Taz, Tbc1d15-17, TBC1D23, Tbc1d8-9, Tbcc, Tbce, Tbh, Tbp, TBPH, Tcs3, Tcs4, Tcs5, Tcs6, Tctp, Tdc2, Tdrd3, tea, tef, tefu,
Teh1, Teh2, tej, Tektin-C, temp, Ten-a, Ten-m, Tep3, Tep4, Tes, Tet, tey, TFAM, TfAP-2, Tfb1, Tfb4, tfc, TfIIA-L, TfIIA-S, TfIIA-S-2, TfIIEalpha, TfIIFalpha, TfIIFbeta, TfIIS, Tg,
Tgi, tgo, tgy, TH1, THADA, thetaTry, THG, thoc7, ThrRS, ths, thw, Tie, tim, Tim10, Tim17a1, Tim17a2, Tim17b1, Tim23, Tim8, Tim9a, Tim9b, timeout, tin, Tina-1, tinc,
tio, Tip60, tipE, Tis11, tj, Tk, tko, tkv, Tl, tld, Tlk, tll, Tm1, TM9SF3, TM9SF4, Tmc, Tmem18, Tmem214, TMEM216, Tmem63, Tmep, Tmf, Tmhs, tmod, Tmtc1,
Tmtc3, Tmtc4, tna, tnc, Tnks, Tnpo, Tnpo-SR, Tob, toc, toe, tok, Toll-7, Toll-9, Tollo, Tom, Tom7, Tom70, tomb, Tomosyn, Top1, Top2, Top3alpha, Top3beta, TORIP, TotE,
tou, tow, toy, TP53INP, Tpc1, Tpc2, Tpi, Tpl94D, TpnC73F, Tpr2, Tpst, Tpt, tra, tra2, Traf4, Traf6, tral, TRAM, Trap1, Trax, trbd, trbl, trc, Trc8, Treh,
trem, Trf, Trf2, Trf4-1, Trf5, trh, trio, Trissin, TrissinR, Trm1, Trm7-32, Trm7-34, Trmt112, Trmt6, Trmt61, trn, tRNA:Ala-AGC-2-2, tRNA:Ala-AGC-2-8, tRNA:Ala-CGC-1-1, tRNA:Ala-CGC-1-2, tRNA:Ala-CGC-1-3, tRNA:Ala-TGC-1-1, tRNA:Arg-ACG-1-1, tRNA:Arg-ACG-1-3, tRNA:Arg-TCG-2-3,
tRNA:Arg-TCG-2-4, tRNA:Arg-TCG-4-1, tRNA:Arg-TCT-1-1, tRNA:Arg-TCT-3-1, tRNA:Asp-GTC-1-4, tRNA:Asp-GTC-1-5, tRNA:Asp-GTC-1-6, tRNA:Asp-GTC-1-8, tRNA:Cys-GCA-1-1, tRNA:Cys-GCA-2-1, tRNA:Cys-GCA-3-1, tRNA:Gln-CTG-1-1, tRNA:Gln-CTG-2-2, tRNA:Gln-CTG-2-3, tRNA:Gln-CTG-4-1, tRNA:Glu-CTC-2-3, tRNA:Glu-CTC-3-1, tRNA:Glu-CTC-3-2, tRNA:Glu-CTC-3-3, tRNA:Gly-GCC-1-1, tRNA:Gly-GCC-1-12, tRNA:Gly-GCC-1-13, tRNA:Gly-GCC-1-7, tRNA:Gly-GCC-2-1, tRNA:His-GTG-1-2,
tRNA:His-GTG-1-3, tRNA:His-GTG-1-4, tRNA:His-GTG-2-1Psi, tRNA:Ile-AAT-1-4, tRNA:iMet-CAT-1-4, tRNA:iMet-CAT-1-5, tRNA:Leu-CAA-2-3, tRNA:Leu-TAA-2-1, tRNA:Leu-TAA-4-1, tRNA:Leu-TAG-1-1, tRNA:Leu-TAG-1-2, tRNA:Lys-CTT-2-1Psi, tRNA:Lys-TTT-2-1, tRNA:Met-CAT-1-3, tRNA:Met-CAT-1-4, tRNA:Met-CAT-2-1, tRNA:Phe-GAA-1-2, tRNA:Phe-GAA-1-4, tRNA:Pro-CGG-1-1, tRNA:Pro-CGG-2-1, tRNA:Pro-CGG-2-2, tRNA:Pro-CGG-2-3, tRNA:Pro-TGG-1-1, tRNA:Pro-TGG-1-2, tRNA:Pro-TGG-1-5,
tRNA:SeC-TCA-1-1, tRNA:Ser-GCT-1-1, tRNA:Ser-GCT-2-1, tRNA:Ser-GCT-2-4, tRNA:Ser-GCT-2-5, tRNA:Ser-TGA-1-1, tRNA:Ser-TGA-2-1, tRNA:Thr-AGT-1-4, tRNA:Thr-AGT-1-5, tRNA:Thr-AGT-1-6, tRNA:Thr-AGT-3-1Psi, tRNA:Trp-CCA-1-1, tRNA:Trp-CCA-1-2, tRNA:Trp-CCA-2-2, tRNA:Trp-CCA-2-6, tRNA:Val-CAC-2-1, tRNA:Val-TAC-1-2, trol, Trp1, Trpm, TrpRS, TrpRS-m, trr, Trs20, Trs23,
Trs33, trsn, trv, trx, Trx2, Trxr1, TrxT, Try29F, Tsc1, Tsen15, tsh, Tsp, Tsp26A, Tsp29Fa, Tsp29Fb, Tsp2A, Tsp3A, Tsp42Ed, Tsp42Ee, Tsp42Eh, Tsp42Ek, Tsp42Eo, Tsp47F, Tsp66E, Tsp86D,
Tsp96F, tsr, Tsr1, Tssk, tst, tsu, Ttc1, Ttc19, Ttc7, Ttd14, ttk, TTLL12, TTLL15, TTLL1A, TTLL1B, TTLL3A, TTLL4A, TTLL4B, TTLL5, ttm50, tty, tub, tud, Tudor-SN, tum,
tun, tup, Tusp, tut, tutl, tw, TwdlE, TwdlG, TwdlH, TwdlL, TwdlR, TwdlT, TwdlU, tweek, twf, twi, twin, twit, twr, tws, twy, twz, tx, Txl, tyf,
Tyler, tyn, TyrRII, TyrRS, TyrRS-m, tzn, U2A, U2af38, U2af50, U3-55K, U4-U6-60K, Uba1, Uba2, Uba3, Uba4, Uba5, Ubc2, Ubc4, Ubc6, Ubc84D, UbcE2H, UbcE2M, Ube3a, Ube4A, Ube4B,
Ubi-p63E, ubl, UBL3, Ublcp1, Ubqn, Ubr1, Ubr3, Ubx, Uch, Uch-L5, Uck, Ucp4B, udd, Ude, Uev1A, Ufc1, Ufd1, Ufl1, Ufsp1, Ugalt, Ugt303B2, Ugt303B3, Ugt307A1, Ugt316A1, Ugt36D1,
Uhg1, Uhg2, Uhg4, Uhg5, Uhg7, Uhg8, uif, Ulp1, unc, unc-104, Unc-115a, unc-119, unc-4, unc-5, Unc-76, Unc50, uncNacbeta, unk, uno, unpg, Unr, up, upd1, upd2, Upf2,
upSET, UQCR-14, UQCR-14L, UQCR-C2, UQCR-Q, uri, Uros2, Usf, ush, usp, Usp1, Usp10, Usp12-46, Usp15-31, Usp16-45, Usp2, Usp20-33, Usp30, Usp32, Usp39, Usp47, Usp5, Usp7, Usp8, Utx,
Uxs, uzip, VAChT, Vajk1, Vajk2, Vajk4, ValRS, ValRS-m, Vamp7, Vang, vap, Vap33, vari, vas, Vav, veil, veli, velo, Veneno, VepD, ver, verm, vers, vex, vg,
VGAT, VGlut, Vha100-1, Vha100-2, Vha100-3, Vha13, Vha14-1, Vha16-1, Vha16-5, Vha26, Vha36-1, Vha36-2, Vha55, Vha68-2, VhaAC39-1, VhaAC39-2, VhaAC45, VhaM9.7-a, VhaM9.7-b, VhaM9.7-c, VhaPPA1-1, VhaPPA1-2, Vhl, viaf, vib,
vig, vig2, vih, vimar, vir-1, vis, vlc, Vlet, vls, Vm32E, Vm34Ca, Vmat, Vml, vn, vnd, Vps13, Vps13D, Vps15, Vps16A, Vps16B, Vps20, Vps24, Vps26, Vps29, Vps33B,
Vps36, Vps39, Vps4, Vps45, Vps52, Vps53, vret, vri, Vrp1, vsg, Vsp37A, Vsx1, Vsx2, Vta1, Vti1a, vvl, w, wac, wake, wap, wapl, wash, WASp, wat, waw,
wbl, Wbp2, wcy, wda, wdb, wde, wdn, wdp, Wdr24, Wdr33, Wdr37, Wdr62, WDR79, Wdr81, Wdr82, Wdr92, wds, wech, Wee1, wek, wfs1, wg, wge, wgn, Whamy,
whd, wisp, wit, witty, wkd, wls, wmd, wnd, Wnt10, Wnt4, Wnt5, wntD, woc, wrapper, wrd, wrm1, wrm2, Wsck, wts, wuho, wun, wun2, wupA, Wwox, X11L,
x16, Xbp1, XNP, Xpac, Xpc, Xport-A, Xport-B, XRCC1, Xrcc2, Xrp1, Xxylt, yata, yellow-e3, yellow-f2, yellow-g, yem, yin, yip2, yki, Ykt6, YL-1, YME1L, Yod1, Ype, Ypel,
yps, yrt, Ythdc1, Ythdf, ytr, z, Z600, Zaf1, ZAP3, Zasp52, Zasp67, zda, Zdhhc8, zetaCOP, zf30C, zfh2, Zfrp8, Zif, Zip102B, Zip48C, Zip88E, Zip89B, Zip99C, Ziz, zld,
Zmynd8, Zn72D, ZnT33D, ZnT49B, ZnT63C, ZnT77C, ZnT86D, zpg, zuc, Zw10, Zwilch, Zyx
